Organism: Homo sapiens
Source: Harmonizome dataset HuGE Navigator Gene-Phenotype Associations
Set type: phenotype
Association: gene-phenotype associations by automated GWAS curation
Measurement: genetic association by text-mining

Genes (7):
- CYP2A13 (cytochrome P450 family 2 subfamily A member 13)
- ESR1 (estrogen receptor 1)
- FH (fumarate hydratase)
- MED12 (mediator complex subunit 12)
- CYP1A1 (cytochrome P450 family 1 subfamily A member 1)
- COMT (catechol-O-methyltransferase)
- CYP19A1 (cytochrome P450 family 19 subfamily A member 1)

Gene list: Leiomyomatosis
